# Rhbdf2

Organism: Mus musculus
Source: miEAA, miRTarBase mature

microRNAs (1):
- mmu-miR-181a-5p
